Curated Gene Ontology annotations of one organism
Evidence codes: IDA direct assay

FAD binding (molecular function, GO:0071949)
- MPQ_0130 (5-(hydroxymethyl)furfural oxidase): enables, IDA

oxidoreductase activity, acting on a sulfur group of donors, oxygen as acceptor (molecular function, GO:0016670)
- MPQ_0130: enables, IDA PMID:25284255

oxidoreductase activity, acting on the CH-OH group of donors, oxygen as acceptor (molecular function, GO:0016899)
- MPQ_0130: enables, IDA PMID:24802551

Organism: Methylovorus sp. MP688
